# Secretory cell, Epithelium

Organism: Homo sapiens
Source: CellMarker 2.0
Tissue: Epithelium
Condition: normal

Marker genes (3):
- MUC5B (mucin 5B, oligomeric mucus/gel-forming): experiment (PMID 33259798)
- GP2 (glycoprotein 2): experiment (PMID 32286221)
- SCGB1A1 (secretoglobin family 1A member 1): experiment (PMID 33259798)

Cell Ontology: CL:0000151
Papers: Direct Exposure to SARS-CoV-2 and Cigarette Smoke Increases Infection Severity and Alters the Stem Cell-Derived Airway Repair Response. Cell stem cell 2020 (PMID 33259798) | Chloride channels regulate differentiation and barrier functions of the mammalian airway. eLife 2020 (PMID 32286221)
